# H2A-H2B histone complex chaperone activity

Organism: Arabidopsis thaliana
Source: Gene Ontology annotations
Aspect: molecular function
Evidence codes: IBA biological aspect of ancestor

A histone chaperone that carries a H2A-H2B histone complex.

Genes annotated directly (1):
- SPT16 (global transcription factor C): contributes to, IBA

Identifier: GO:0000511
Synonyms: H2A-H2B histone carrier activity
Parent terms: is a histone chaperone activity
